# AS601245

Organism: Homo sapiens
Source: KEA3, KinomeScan library
Content: kinases bound by a drug in KINOMEscan assays

Kinases bound (41):
- AAK1 (AP2 associated kinase 1)
- ACVR2B (activin A receptor type 2B)
- BMPR2 (bone morphogenetic protein receptor type 2)
- BRAF (B-Raf proto-oncogene, serine/threonine kinase)
- CDK7 (cyclin dependent kinase 7)
- CHUK (component of inhibitor of nuclear factor kappa B kinase complex)
- CIT (citron rho-interacting serine/threonine kinase)
- CLK2 (CDC like kinase 2)
- CLK4 (CDC like kinase 4)
- CSNK2A1 (casein kinase 2 alpha 1)
- CSNK2A2 (casein kinase 2 alpha 2)
- DAPK1 (death associated protein kinase 1)
- DAPK2 (death associated protein kinase 2)
- DAPK3 (death associated protein kinase 3)
- EGFR (epidermal growth factor receptor)
- ERBB4 (erb-b2 receptor tyrosine kinase 4)
- GAK (cyclin G associated kinase)
- HIPK1 (homeodomain interacting protein kinase 1)
- MAPK10 (mitogen-activated protein kinase 10)
- MAPK15 (mitogen-activated protein kinase 15)
- MLCK
- MYLK4 (myosin light chain kinase family member 4)
- PIK3C2B (phosphatidylinositol-4-phosphate 3-kinase catalytic subunit type 2 beta)
- PIK3CA (phosphatidylinositol-4,5-bisphosphate 3-kinase catalytic subunit alpha)
- PIK3CD (phosphatidylinositol-4,5-bisphosphate 3-kinase catalytic subunit delta)
- PIK3CG (phosphatidylinositol-4,5-bisphosphate 3-kinase catalytic subunit gamma)
- PIM1 (Pim-1 proto-oncogene, serine/threonine kinase)
- PIM2 (Pim-2 proto-oncogene, serine/threonine kinase)
- PIM3 (Pim-3 proto-oncogene, serine/threonine kinase)
- RIPK2 (receptor interacting serine/threonine kinase 2)
- RPS6KA1 (ribosomal protein S6 kinase A1)
- RPS6KA4 (ribosomal protein S6 kinase A4)
- RPS6KA5 (ribosomal protein S6 kinase A5)
- RPS6KA6 (ribosomal protein S6 kinase A6)
- STK17A (serine/threonine kinase 17a)
- STK17B (serine/threonine kinase 17b)
- TAOK1 (TAO kinase 1)
- TEK (TEK receptor tyrosine kinase)
- TGFBR2 (transforming growth factor beta receptor 2)
- TIE1 (tyrosine kinase with immunoglobulin like and EGF like domains 1)
- TYK2 (tyrosine kinase 2)
